Organism: Homo sapiens
Source: ChEA3 tissue library, pancreas
Content: genes co-expressed with the factor in samples of this tissue

Co-expressed genes (300):
RABL6, HSF1, GLI4, DHX34, SCRIB, ZNF517, ZC3H3, TNRC18, KMT2B, ATG2A, OPLAH, BRAT1, INO80B, INTS1, SIX5, ZNF865, POLRMT, ZNF213, TSNARE1, PRR12, RFX1, LRFN4, REXO1, FBXO46, MAP3K11,
CLCN7, DDX11, ATP13A1, ZNF707, LRRC14, WDR24, RNF31, UNC93B1, TONSL, SCAF1, SHARPIN, XYLT2, ZNF205, PLPP2, NUMA1, MROH1, DPP9, FBXL19, JRK, BOP1, TBC1D10B, LRSAM1, ANAPC2, ZNF696, SLC26A1,
SAMD1, NCOR2, SLC2A4RG, XAB2, TRAF2, NCLN, POLR1G, SAMD10, SACK1H, CEP131, SCAMP4, TRMT1, SYMPK, FLYWCH1, CAPN15, MAP2K7, CAPN10, NRBP2, ESRRA, RPS6KA4, FBXL6, ZBTB7A, PTPN23, CACTIN, BOK,
ARHGAP39, PLEC, ZNF282, FBXL18, TBL3, SSH3, ALDH16A1, LRRC56, CCDC9, TRIM11, HGS, GFUS, ANKMY1, PKD1P6, DGKQ, SNAPC4, SF3A2, EVPL, GATD1, BRF1, RNPEPL1, BICRA, FAAP100, AJM1, CLN6,
DDX51, SLC26A6, DVL1, BTBD2, ADAMTSL5, LMF2, MIGA2, ZDHHC8, NDOR1, PPAN-P2RY11, EML3, ADCK5, SLC4A2, PNKP, PYCR3, ZNF579, MTG2, PNPLA6, ZNF653, MBD3, ANKRD9, CTDSP1, ZNF444, SLC12A9, PROSER3,
EPN1, MED25, DGAT1, PLEKHN1, KRI1, DMWD, CC2D1A, PLEKHH3, MTA1, GSDMD, RPUSD1, TRIOBP, NFATC2IP, PARP3, EVI5L, ANKRD11, NLRX1, ZNF574, TUT1, NELFB, ZFTRAF1, PLXNB2, CLUH, WDR81, PKD1P1,
ABHD16B, TRABD, RP5-1041C10.3, SLC52A2, SBF1, NAPRT, AXIN1, MROH6, ZNF316, GHDC, E4F1, NUP62, RHBDF1, TMCO4, TRMT2A, OGFR, PKP3, OSBPL5, TRMT61A, UBALD1, IDUA, MNT, TBC1D17, LIMK1, RIN1,
SIRT7, CCDC61, ACTMAP, RHBDF2, XRCC3, KIFC2, CCHCR1, ZNF598, CDK11B, LIPE, INPP5E, MED15, SPATA20, FIZ1, ABCA2, IGHMBP2, CCDC142, DCAF15, UNKL, FBF1, CEP170B, RAB40C, ZGPAT, BCAR1, MAP1S,
MAVS, OR6L2P, SLC29A2, PPP1R16A, CASKIN2, TMEM44, LIME1, CPSF1, AP5B1, RABEP2, ZNF646, SIGIRR, FASTK, MVP, NOC4L, PACS2, UCKL1, AP5Z1, PRICKLE3, DUS1L, ADGRE5, ZNF784, MIER2, EHMT2, PLD2,
RP11-1212A22.1, PIGQ, ADAM15, FZR1, ATP13A2, MFSD12, RP11-253I19.4, TOP1MT, CARD10, RNF123, ZMIZ2, STK25, KRT8P39, ZNF526, TPRN, QPCTL, SHROOM1, GRK2, ZSWIM9, ZNF335, PHRF1, PERM1, SIPA1, APBA3, LTBR,
PCSK4, NR1H2, SPDYE4, SBNO2, ZNF783, RDH13, HDAC10, C19orf47, PLCB3, NECAB3, AGAP3, SPRN, PCNX3, CHERP, PELP1, DTX2P1, CIC, TJP3, P2RY11, HAGHL, GIGYF1, AP3D1, TELO2, AP2A1, IQANK1,
FAHD2CP, TRAPPC12, LRRC45, ATXN2L, NFKB2, INPPL1, RP11-958N24.1, TUBA3D, TSC2, CLIP2, PNPLA2, PML, CORO1B, TBCD, C1orf159, SGSH, PPP1R12C, USP21, PLOD3, POR, BCAN, TIGD5, ZNF500, PRPF6, FPGS

Transcription factor: ZFP41 (ZFP41 zinc finger protein)
